HP_APLASIA_HYPOPLASIA_OF_THE_3RD_FINGER
Homo sapiens, MSigDB 2026.2.Hs, Human Phenotype Ontology

Aplasia/Hypoplasia of the 3rd finger. A small/hypoplastic or absent/aplastic 3rd (middle) finger. [https://orcid.org/0000-0002-0736-9199]

Exact source: HP:0009318

Members (9):
- COL2A1 (collagen type II alpha 1 chain)
- EN1 (engrailed homeobox 1)
- TBX5 (T-box transcription factor 5)
- TBX3 (T-box transcription factor 3)
- GDF5 (growth differentiation factor 5)
- NSDHL (NAD(P) dependent 3-beta-hydroxysteroid dehydrogenase NSDHL)
- HOXA13 (homeobox A13)
- ZRSR2 (zinc finger CCCH-type, RNA binding motif and serine/arginine rich 2)
- GNAS (GNAS complex locus)
